Disease: bile duct carcinoma
Species: Mus musculus
Database: Alliance of Genome Resources disease annotations
Description: A bile duct cancer that has material basis in abnormally proliferating cells derives from epithelial cells.
Identifier: DOID:4897
Parent terms: is a carcinoma; is a bile duct cancer
Child terms with annotated genes: bile duct adenocarcinoma (132)
Evidence codes: IEA electronic annotation

Associated genes (3):
- Dact2 (dishevelled-binding antagonist of beta-catenin 2): implicated via orthology, IEA based on dact2 (Dre)
- Msln (mesothelin): marker via orthology, IEA based on MSLN (Hsa)
- Slc7a5 (solute carrier family 7 (cationic amino acid transporter, y+ system), member 5): marker via orthology, IEA based on SLC7A5 (Hsa)

Further genes annotated to more specific terms (131):
Abcc2, Adrb2, Alb, Alox5, Anxa2, Anxa8, Apc, Apoa1, Arid1a, Asph, Atg101, Bap1, Becn1, Braf, Cdkn2a, Cdkn2b, Cycs, Epo, Epor, Ezh2, Fas, Fasl, Fgf2, Foxp3, Fscn1,
Fut1, Fut2, Fut2b, Gata6, Gnas, Gstm1, Gstm2, Gstm3, Gstm6, Gstp1, Gstp2, Gstp3, Hdac6, Hgf, Hsp90aa1, Hsp90ab1, Idh1, Idh2, Il1r2, Il4ra, Il6, Ins1, Ins2, Kit, Kmt2c,
Kras, Krt7, Lcn2, Lrp1b, Mdm2, Met, Mgmt, Mir152, Mir155, Mir192, Mir200b, Mir221, Mir494, Mki67, Mmp2, Mmp9, Mthfr, Muc1, Muc16, Muc2, Muc3a, Muc4, Muc5ac, Muc5b, Muc6,
Nat1, Nat2, Nat3, Ncam1, Nos2, Notch1, Nr1h4, Ogg1, Osbp2, Osbpl7, Panx2, Pawr, Pbrm1, Pir, Ppia, Ppp3ca, Prex2, Prrg4, Prss1, Prss1l, Prss2, Prss3, Prss3l, Prss56, Pten,
Ptgs2, Rac1, Rassf8, Reg1, Reg2, Rnf39, Rnf43, Runx1, Runx3, Slc4a4, Slc60a1, Smad4, Socs3, Sox17, Sox2, Tep1, Tgfb1, Tgfbr2, Thbs1, Tnc, Tnfaip3, Try10, Try4, Try5, Ttr,
Ugt1a7c, Ugt1a8, Ugt1a9, Wdhd1, Wnt9a, Xpo1
